Organism: Homo sapiens
Source: ChEA3 tissue library, retina
Content: genes co-expressed with the factor in samples of this tissue

Co-expressed genes (300):
EPB41L5, CCSAP, FSD1L, MAP3K1, IGSF11, DENND5B, HFM1, WDR17, CADM2, ZNF514, AHI1, DOP1A, GKAP1, ARFGEF1, MYNN, PPFIA2, SYT1, UBR3, SAXO6, LRRIQ1, BRAF, RSBN1L, SEC24B, SSX2IP, UBL3,
AGGF1, SWT1, FSTL5, EML5, GRK4, SCAF8, CADM1, ZRANB1, LHFPL3, KCTD7, PIWIL4, MARCHF1, RORA, PPP1R9A, UNC13B, MTMR7, CAMSAP1, IMPG2, CDK13, TTBK2, ADCY1, PARGP1, DPF3, RAB28, TMCC1,
GAD1, JAK2, SETD2, MAP2, TTC33, AKAP9, DPY19L2P2, TXNDC16, RLF, CPE, BRD10, PPM1A, RALGAPA1, RNF170, PROM1, KBTBD3, PRKACB, IFT88, ZC3H6, FGD4, ANKRD12, DPY19L1P1, ICA1L, GPBP1, ESRRG,
CWF19L2, DNAAF11, NEK4, KIF3A, NKIRAS1, SENP6, CSPP1, NAB1, RSBN1, TRIM23, TRPC1, TRAK1, HOOK1, RUFY3, EPHA3, GDAP1, MAGI3, AC026348.1, AP3M2, ZFAND4, PLEKHM3, ACSL6, CRX, TMEM244, KDM5B,
IGLV1-40, PTPN13, THSD7B, CACNA1F, EML6, RP11-213G2.3, CACNA2D4, CATSPERT, CNST, ARL13B, CCDC191, TSLIG2, ELMOD1, HEATR5B, CDKL2, WDR47, ARL6, SYT9, NCOA2, PLCXD2, MLH3, ZNF510, TDH, DNAI7, TPD52,
KLHDC1, STX3, CFAP46, ZNF25, FAM171B, AMPH, ARHGAP5, HACE1, AFTPH, NRL, KLHL8, CCDC146, EXOC6, HIPK1, PCDHAC1, ACVR2A, TTC32, TOGARAM1, FAM234B, OXR1, LRIT3, BBS7, MTMR9, AIPL1, ALMS1,
ANO2, ZNF540, BBS9, PLCH2, RP11-726G1.1, STRBP, RPS27P25, EPB41, RP11-1280N14.3, SNX10, OLFM3, SLC1A2, ABHD17B, BLTP1, DUSP26, GLMN, SV2B, FEM1C, ZBTB44, SFMBT2, DNM3, GPR160, KLHL34, MICU3, TUB,
SP4, ARHGAP12, LEMD3, TULP4, KDM4C, RGS16, SVOP, DIRAS2, KIFAP3, R3HCC1L, CCDC181, KAT2B, FSBP, LYST, PAIP2B, TRAJ45, ZNF33A, KIF27, PDCL, FBXL17, EPB41L2, HECTD1, FAM8A1, YPEL2, RP1,
WDR20, CHD9, PELI2, SLC4A7, BTBD8, ABCA4, ANKRD46, SBF2, CASP8AP2, ZNF883, CCSER1, FRMPD2, LCA5, KCNIP4, ZPBP, TIGD4, SESN1, HS6ST1, VPS37A, DISC1, SNHG33, MAP7, CNTN4, UNC119, PCDH15,
TULP1, AGTPBP1, RP11-849F2.7, TRAJ43, RPGRIP1, RIMS2, GUCA1B, ARMC2, ZNF34, TMEM237, SCAPER, DDX6, HTR1F, SLC8A1, IFT70A, SLC12A6, ZYG11B, CH17-472G23.4, TMEM232, CTNNA2, GPHN, WASF3, TTC3P1, PRKAA2, NPAT,
PSD, CPEB3, SLC25A12, DNAJC6, PPP2R2B, MYO3B, FRMPD1, PARG, TRPV1, SPATA6, CEP44, MRPL50, AMER3, KIAA1614, DRC9, GUCY2D, TRAJ42, VPS36, ELF2, NAT8B, FAM185BP, GASK1A, CREBRF, PDE6B, CC2D2A,
DENND4A, PDIK1L, RIC8B, TRIM2, CCDC66, LNP1, GPATCH11, PRCD, ANKRD17, RAD54B, GPM6B, RASGRF2, DLG4, GABRB3, LRRC8B, CPLX4, PRPH2, GRAMD1B, SYNPR, TMED8, LNPK, ELOVL4, SLAIN1, AGAP1, CFAP47

Transcription factor: ZBTB34 (zinc finger and BTB domain containing 34)
